# GO0006703 estrogen biosynthetic process

Organism: Mus musculus
Source: miEAA, miRWalk GO mature

microRNAs (2):
- mmu-miR-7b-5p
- mmu-miR-503-5p
